Gene set: Papilledema
Species: Homo sapiens
Database: Enrichr library Rare Diseases AutoRIF ARCHS4 Predictions
Set type: genes associated with a disease
Resource: https://amp.pharm.mssm.edu/geneshot/

Genes (200):
ABCD1, ACSL1, ACSM5, ADORA2A, ALDH4A1, AMPD3, ANAPC2, ANXA11, AP5B1, AP5Z1, APOBR, APOC1, AQP9, ARAP1, ARHGAP31, ARHGEF10L, ARHGEF11, ARHGEF2, ARL8A, ARRB2, ASGR2, ATXN7L3, BCL3, C1QC, C1RL,
C2, C4A, C8A, CCR1, CCR5, CD14, CD163, CD4, CD40, CD68, CEBPB, CFB, CHMP4B, CHST15, CLCN7, CMTR1, CREG1, CTDSP1, CTSB, CTSD, CTSZ, CYP27A1, DENND5A, DHX58, DNM2,
EFHD2, EHBP1L1, EHD1, ELF4, ELL, EMILIN2, EPHX1, FBRS, FCGRT, FLVCR2, FOSL2, FURIN, GAA, GAK, GNAI2, GPR84, GRAMD1A, GRINA, GRN, H6PD, HCK, HELZ2, ICAM1, IFNGR2, IGF2R,
IL13RA1, ISY1-RAB43, ITGAX, ITIH1, KCNQ1, KHNYN, KLF13, LAMP1, LAPTM5, LGALS9, LILRB2, LILRB3, LILRB4, LITAF, LRP10, MAN2B1, MAP3K11, MAPKAPK2, MAT1A, MGAT1, MINK1, MMP19, MOB3C, MOGS, MST1,
MVP, MYO9B, NADK, NAGLU, NAPA, NCF2, NFKB1, NFKB2, NINJ1, NUCB1, OGFR, OSCAR, PACSIN2, PAH, PARP10, PFKFB3, PIK3R5, PILRA, PIM3, PLAUR, PLEKHM2, PLEKHO1, PLEKHO2, PLXND1, PNPLA6,
PPP1R12C, PPP1R18, PPP1R9B, PPP6R2, PRKCD, PSAP, RAB35, RAB5C, RAPGEF1, RELB, REXO1, RHOG, RNF19B, RP5-966M1.6, RXRA, SBNO2, SDF4, SECTM1, SIGLEC1, SIGLEC9, SIRPA, SLC15A3, SLC2A6, SLC38A10, SLC43A2,
SLC66A2, SOCS3, SPHK1, SPI1, SPSB1, SQOR, SRC, STAT6, STK40, STX11, STXBP2, SUN2, TAOK2, TAP1, TBC1D2B, TCIRG1, TFE3, TGFB1, TGOLN2, THEMIS2, TICAM1, TLN1, TLR2, TMBIM1, TMEM127,
TMEM259, TMEM63B, TNFAIP2, TNFRSF14, TNFRSF1A, TNFRSF1B, TNIP1, TOM1, TPCN1, TPP1, TRAF1, TRIM25, TYK2, TYMP, UNC93B1, UPF1, USF2, VASP, WBP2, WDR81, WDTC1, ZC3H12A, ZNF710, ZNF865, ZSWIM8
